Set: PMC7981264-NIHMS1666748-supplement-1666748 Supp Data9.xlsx-Terms With Genes Up Grade LUAD-Symbol
Species: Homo sapiens
Database: Enrichr library Rummagene signatures
Study: PMC7981264
Set type: gene sets mined from supplementary tables of open-access papers
Resource: https://rummagene.com/

Labelled up (814):
AATF ABCA1 ABCE1 ABCF2 ABCF2-H2BK1 ACOT7 ACSL3 ACSL4 ADAMTS2 ADGRE2 ADGRE5 ADPGK AGK AHNAK2 AHSA1 AIMP1 AKAP8 AKAP8L ALG8 ALG9 ANAPC10 ANAPC11 ANKRD17 ANLN ANPEP
AP4E1 APOL1 APOL2 APP ARG2 ARHGAP5 ARID3A ARIH1 ASNS ATAD2 ATAD2B ATAD3A ATAD3B ATAD3C ATP13A1 ATP1B3 ATP5MK ATP6V1A ATP6V1C1 ATP6V1G1 ATXN2L BAG6 BAZ1A BCL2L2 BCL3
BICD1 BLM BMP1 BMS1 BOP1 BPNT2 BRAP BRIX1 BTAF1 BTF3 BYSL C1QC CAD CALU CAPRIN1 CARM1 CASP2 CCDC80 CCDC90B CCM2 CCNA2 CCNB1 CCNK CCR1 CCT3
CCT6A CCT7 CCT8 CD274 CD276 CD300A CDC37 CDCA5 CDK1 CDK12 CDK7 CEBPZ CENPF CEP170 CEP55 CGAS CHAF1B CHD1 CHEK1 CHEK2 CHORDC1 CHPF CHST15 CHSY1 CHUK
CIAO1 CILP CIP2A CISD2 CKAP2 CKS1B CKS2 CLIP1 CLNS1A CLPB CLPP CNOT11 COL11A1 COL12A1 COL1A1 COL1A2 COL3A1 COL5A1 COL5A2 COLGALT1 CPD CPSF4 CRTAP CS CSDE1
CSE1L CTHRC1 CTSC CTSK CTU2 CUEDC2 CUL1 CWC25 CYBA CYBB DAP3 DCAF13 DCK DDX10 DDX11 DDX11L8 DDX12P DDX18 DDX20 DDX21 DDX27 DDX39A DDX41 DDX49 DDX5
DDX50 DDX52 DDX54 DDX56 DENR DERL1 DHFR DHFR2 DHPS DHX37 DICER1 DLGAP5 DNAJA1 DNAJC2 DNAJC7 DNAJC9 DNMT1 DNMT3A DNTTIP2 DOHH DRG1 DUT ECT2 EEF1AKMT2 EEF1D
EEF2 EIF1 EIF2S1 EIF2S2 EIF2S3 EIF2S3B EIF3B EIF3D EIF3E EIF3F EIF3G EIF3H EIF3I EIF3J EIF3L EIF3M EIF4A1 EIF4G1 EIF4H EIF5B ELL EMC10 EMG1 ERAL1 ERO1A
ERRFI1 ESCO1 ETHE1 EXOSC2 EXOSC5 EXOSC6 EXOSC7 EXTL3 EZH2 FAM162A FAM3C FAM50A FANCI FAP FASTKD4 FCER1G FCGR1A FCGR1BP FCGR2A FCGR2B FCGR2C FCGR3A FCGR3B FEN1 FEZ2
FKBP10 FKBP14 FKBP5 FKBP9 FN1 FNDC3B FOSL2 FOXK1 FOXRED1 FRYL G3BP1 G3BP2 GAP43 GART GATAD2A GBF1 GBP1 GBP2 GBP3 GBP5 GCN1 GEMIN4 GFM1 GINS2 GINS3
GLMN GLRX3 GNL3 GNL3L GNPNAT1 GOLIM4 GPATCH11 GPATCH4 GPC6 GPI GPR180 GPX7 GRB2 GRK2 GRPEL1 GRSF1 GRWD1 GSTCD GTPBP10 GTSE1 HAPLN3 HAUS1 HAUS2 HAUS3 HAUS4
HAUS6 HAUS7 HAUS8 HCK HEATR1 HERC6 HIGD1A HK2 HK3 HMOX2 HOMER3 HSP90AA1 HSP90AA4P HSP90AB1 HSP90AB3P HSPA14 HSPA4 HSPA9 HSPD1 HSPH1 HTRA3 IDH2 IFI44 IFI44L IFIT3
IFRD1 IKBIP IMP3 IMP4 IMPDH1 IMPDH2 INHBA IPO11 IPO4 IPO5 IQGAP3 IRGQ ISG15 ITGA11 ITGA5 ITGAD ITGAE ITGAM ITGB2 JMJD6 JPT1 KCMF1 KCTD5 KDM3A KIF11
KIF22 KIF23 KIF2C KIF4A KIF4B KIFBP KLHDC7B KNTC1 KPNA1 KPNA2 KPNA3 KPNB1 KRI1 KRIT1 KRR1 LARP1 LARP1B LARP4 LARP7 LCP2 LDHA LDHC LETM1 LGALS1 LIG1
LIMK1 LLPH LONP1 LOXL2 LRPPRC LRRC15 LRRC59 LTV1 LYAR LYN MAD2L1 MALT1 MAN2A1 MAN2A2 MAP2K1 MCM2 MCM3 MCM4 MCM5 MCM6 MCM7 MCMBP MCTS1 MCUR1 MDC1
MEA1 MED7 METTL1 MGAT5 MIMS1 MINPP1 MKI67 MMP14 MMS19 MPHOSPH10 MPHOSPH6 MRPL1 MRPL10 MRPL12 MRPL13 MRPL15 MRPL19 MRPL2 MRPL20 MRPL22 MRPL30 MRPL32 MRPL37 MRPL40 MRPL44
MRPL46 MRPL51 MRPL55 MRPS18A MRPS23 MRPS28 MRPS34 MRPS5 MRTO4 MT1X MT2A MTCL1 MTCL2 MTERF3 MTHFD1 MTHFD1L MTHFD2 MTPN MTRF1L MYO1E MYO5A NAA10 NAA15 NAA20 NAA25
NAA50 NAMPT NARF NASP NAT10 NAV3 NBN NCAPD2 NCAPG NCAPH NCAPH2 NCLN NDC80 NEDD1 NFXL1 NGDN NIFK NIP7 NKRF NLN NME1 NME1-NME2 NME2 NME2P1 NOB1
NOC2L NOL10 NOL11 NOL6 NOL9 NOLC1 NOM1 NOP14 NOP2 NPM1 NPM3 NRBF2 NRBP1 NRDC NRP2 NT5C3A NT5DC3 NTMT1 NUDCD1 NUDT1 NUDT2 NUFIP2 NUSAP1 OAS3 OGA
OGFOD3 OLA1 OSBPL8 OTUD6B P3H1 P3H3 P3H4 P4HA1 P4HA2 PABPC1 PABPC3 PABPN1 PAICS PAK2 PANX1 PARP12 PATL1 PCDH7 PCLAF PCNA PDCD11 PDCD2L PDCL3 PDRG1 PES1
PFDN2 PFDN5 PFDN6 PGAM1 PGAM2 PGAM4 PGAM5 PGP PIH1D1 PIK3AP1 PKM PKMYT1 PLA2G4C PLAU PLAUR PLIN2 PLOD1 PLOD2 PLOD3 PLP2 PLPP6 PLSCR1 PNO1 PNPLA8 PNPT1
POGLUT2 POLD1 POLD2 POLD3 POLR1A POLR1B POLR1E POLR1F POLR2E POLRMT POP1 POP4 PPAT PPFIA1 PPFIA4 PPIF PPM1G PPP1R14B PPP1R18 PPP6R3 PRC1 PRIM1 PRIM2 PRMT3 PRORP
PRRC2A PRRC2C PSAT1 PSMA3 PSMA4 PSMA5 PSMA6 PSMA7 PSMB1 PSMD6 PSME2 PSME3 PSME4 PSPH PTAFR PTPN22 PTPRJ PTRH2 PTS PUS1 PUS7 PWP2 RAB10 RAB31 RABEPK
RACGAP1 RANBP6 RAP1GDS1 RBAK RBPJ RCL1 RECQL REXO4 RFC2 RFC3 RFC4 RFC5 RHBDF2 RIPK2 RNASEH1 RNASEH2B RNF213 RPAP3 RPL10A RPL11 RPL12 RPL5 RPL7L1 RPP30 RPP38
RPP40 RPS16 RPS17 RPS2 RPS21 RPS24 RPS25 RPS26 RPS26P11 RPS28 RPS3A RPS4X RPS5 RRM1 RRM2 RRN3 RRN3P2 RRP12 RRP1B RRP7A RRP7BP RRP9 RSL1D1 SAMD4B SAMSN1
SCO2 SDAD1 SEC11A SEC23A SEC24D SELENOK SELENOS SERPINH1 SFRP4 SFXN1 SGPL1 SGTA SH3PXD2A SH3PXD2B SHMT2 SIPA1 SIPA1L1 SLC16A3 SLC25A10 SLC25A19 SLC25A22 SLC25A25 SLC25A26 SLC25A3 SLC25A32
SLC25A40 SLC25A5 SLC27A4 SLC2A14 SLC2A3 SLC2A5 SLC38A1 SLC3A2 SLC4A1AP SLC5A3 SLC7A1 SLC7A5 SLC8A1 SLIRP SMC2 SMC4 SMG9 SMN1 SMN2 SND1 SNX6 SPAG5 SPATS2L SPC24 SPC25
SPRR2A SPRR2B SPRR2D SPRR2E SPRR2F SPRR2G SRFBP1 SRP19 SRP54 SRP68 SRP72 SRPK1 SRPK2 SRPX2 SSH1 SSR1 STARD3 STAT1 STMN3 STOML2 STRAP STT3A SUGP2 SULF1 TACC3
TAP1 TAP2 TAPBP TARS1 TBL3 TCP1 TDP1 THBS1 THBS2 THG1L THOC3 THOP1 TIMM23 TIMM23B TIMM44 TIMM50 TIMMDC1 TK1 TMEM65 TMEM70 TMPO TMTC3 TNC TNFAIP2 TNFAIP3
TNFRSF21 TNPO2 TNPO3 TNRC6A TOMM22 TOMM40 TOMM5 TOP1 TOP2A TOR1A TPX2 TRAFD1 TRIP13 TRMT1 TRNT1 TRUB2 TSR1 TTI1 TTI2 TTK TTL TUBB TUBB3 TUBB6 TUBG1
TUT7 TXNDC9 TYMP UBA6 UBAP2 UBE2A UBE2C UBE2K UBE2S UBE2T UBE3C UBQLN2 UHRF1 UNG UPF1 UPP1 URGCP URI1 USP15 USP27X USP39 UTP11 UTP14A UTP14C UTP15
UTP18 UTP20 UTP3 UTP4 UTP6 UXT VBP1 VEGFA VMP1 WARS1 WASHC4 WDHD1 WDR12 WDR3 WDR36 WDR4 WDR43 WDR74 WDR75 XPO5 XPOT YBEY YBX1 YBX2 YME1L1
YRDC YTHDF1 YTHDF3 YWHAG ZBTB21 ZC3HAV1 ZNF277 ZNF532 ZNF598 ZNRD2 ZPR1 ZW10 ZWILCH ZWINT
